microRNA set: FANCD2
Species: Homo sapiens
Database: miEAA, NPInter mature

microRNAs (22):
- hsa-miR-1276
- hsa-miR-1305
- hsa-miR-196a-3p
- hsa-miR-3125
- hsa-miR-3167
- hsa-miR-3170
- hsa-miR-331-3p
- hsa-miR-377-3p
- hsa-miR-4261
- hsa-miR-485-3p
- hsa-miR-505-3p
- hsa-miR-513a-3p
- hsa-miR-570-3p
- hsa-miR-583
- hsa-miR-618
- hsa-miR-661
- hsa-miR-769-3p
- hsa-miR-873-5p
- hsa-miR-875-3p
- hsa-miR-876-3p
- hsa-miR-877-3p
- hsa-miR-936
